# BETAMETHASONE

Organism: Homo sapiens
Source: Enrichr library DGIdb Drug Targets 2024
Set type: protein targets of a drug or compound
Resource: https://dgidb.org/

Genes (9):
NFE2L2, IGF2, PTGER4, ANXA1, HMOX2, ACHE, AR, PRL, NR3C1
